regulation of core promoter binding (GO:1904796)
Mus musculus, miEAA, GO Annotations indirect mature

microRNAs (8):
mmu-miR-185-5p, mmu-miR-200a-3p, mmu-miR-203-5p, mmu-miR-324-3p, mmu-miR-434-3p, mmu-miR-680, mmu-miR-690, mmu-miR-9-5p
